signal complex assembly
Gallus gallus, Gene Ontology annotations

The aggregation, arrangement and bonding together of a set of components to form a complex capable of relaying a signal within a cell.

Identifier: GO:0007172
Synonyms: signal complex formation
Parent terms: is a regulation of signal transduction; is a protein-containing complex assembly
Aspect: biological process
Evidence codes: IEA electronic annotation

Genes annotated directly (2):
- PTK2B (protein tyrosine kinase 2 beta): involved in, IEA
- PTK2 (protein tyrosine kinase 2): involved in, IEA
